ZNF235 (zinc finger protein 235)
Homo sapiens, ChEA3 tissue library, endocrine glands

Content: genes co-expressed with the factor in samples of this tissue

Co-expressed genes (300):
TEX35, HTRA4, SLC2A5, ZNF852, PRDM14, RP11-235E17.2, RP11-494K3.2, NUP160, CNTRL, MTF2, RPS2P32, PCDHA4, SNTG1, RP11-330L19.1, ZNF644, ACOT9, USP45, YWHAZP2, C9orf152, RP4-778K6.1, SUPT3H, JMJD6, EYS, NPM1P37, CTB-47B8.1,
TSNARE1, AL161905.1, CECR2, RP11-467L13.5, LINC02898, OTOG, CFAP69, RP11-435F17.1, ZNF609, MCM9, RP11-296A18.5, DNM1P46, PAPOLG, COX20P1, EEF1A1P36, TNPO3, RP11-114G11.3, RPS4XP7, AC002985.3, MYL12BP1, TSLIG2, RPS4XP8, RP1-274L7.4, TOGARAM1, GABRA1,
RAB23, NFX1, ANKRD17, RPSAP46, ART3, ZNF546, SLC26A5, RP11-371E8.4, AC096949.1, RABGEF1, ARHGAP28, RP11-447H19.3, PCDHGA1, LINC01347, MYH7B, EVPLL, CTD-2666L21.2, RP11-480I12.9, RPL21P123, RPL37P6, RP11-79P5.10, ATG7, RP11-520H14.1, NSL1, RPL13AP5,
RPL7P19, RP11-510M2.7, RSBN1, RPL37AP8, RP11-685B14.1, CTC-550B14.1, TTC23L, CTD-2349B8.1, CCT6B, ZNF555, GPATCH2L, ZNF138, EIF4A2P4, HTN1, KCNV1, RPGR, RP11-144C15.2, RP11-99A14.1, MTATP8P2, RPL34P18, UBN2, TUT4, CEP295, SH2D7, WDR20,
NUTM2G, EPS15P1, TNFSF14, SRBD1, IPPK, SNX5P1, MTCP1, CPED1, RPL21P42, RP11-364M6.1, PMS2P3, PMS1, POTEH, RPS15AP25, AC138517.6, PRELID1P1, RP3-347M6.1, DIP2C-AS1, RP11-831H9.11, COL24A1, RP11-420K14.6, RPL23AP61, RP11-219G10.1, HNRNPCP7, FBXO8,
ZNF77, FATE1, SREK1, UMAD1, GOLGA2P9, ZNF620, RP11-20L24.1, RP11-561B11.1, GAPDHP24, BEND6, ZNF484, OSCP1, RPL6P8, POTEE, SCGB3A2, RPL7AP66, HNRNPA3P7, RP11-30B1.1, MTND2P29, SUMO2P8, SCLT1, C11orf65, RP11-449H3.3, RPL37P23, GNPDA2,
TTLL10, TRIT1, PFN4, NUP107, AC009414.1, TYW1, RPS2P7, RP1-76C18.1, OR7E94P, RP11-126D17.1, ZFP37, LSMEM2, CFL1P5, DDX18P1, MYNN, THRAP3P1, LRP2BP, ZNF836, PRAMEF19, FTLP6, RNF25, RPL5P32, ZNF625, RP11-262D11.2, RP11-507K12.1,
RP11-266L9.6, RP11-204C16.4, RP11-347C18.1, ZNF221, RP11-474G23.1, RP11-429P3.2, TUT7, EEF1A1P29, RAX2, SLC25A17, LRRC49, NIPBL, THOC1, PIPSL, HMGN1P38, CTC-448F2.3, CTD-2620I22.2, BUD31, HSPA8P5, ST13P19, EPC1, ALG10B, ZBTB49, ABRAXAS1, PRDM5,
RGS13, EEF1A1P15, RP13-444K19.1, AKR1B1P1, TRMT11, NGLY1, RPL29P3, MED15P7, RPL5P1, CTD-2643K12.1, SHPRH, OTULIN, GOLGA8S, MED15P1, ST13P13, FANCM, SC22CB-1E7.1, RPL23AP81, ZFP14, RP11-210H10__A.1, RPL26P19, BBS9, TAC1, RP11-20O24.1, AC018865.5,
RAPGEF6, OR4A46P, METTL25, AC073869.2, RP1-172I22.1, USP37, MSH3, CCDC169, RP11-404G16.2, RC3H1, RP1-181J22.1, GOLGA8G, ARRDC5, GTPBP10, ZNF621, ZNF136, RP11-569G9.7, RP11-20O24.4, GS1-388B5.1, RPL23AP48, GAPDHP75, ZFP91-CNTF, TRDMT1, RP11-76E16.2, BPIFA1,
RPS7P14, AL135787.1, RP11-597A11.3, NANOGNB, RPL36AP13, NUP133, RP11-275I14.2, SEC23IP, RP3-423B22.5, AC083873.4, IFRD2, PCDHGA8, GS1-124K5.2, COX6B1P4, ZNF487, SGTB, RP11-809N15.3, PRIMPOL, HNRNPA3P6, EEPD1, GNRH1, RPS4XP5, PRDX1P1, RP11-136I13.1, CWF19L2,
TMEM38A, COX7A2P1, TMPRSS11A, PRDM6, ACTG1P12, POTEJ, TNKS, MTND2P21, RP11-85G20.1, BTF3L4P2, AKAP8, RP11-133K1.1, ZNF721, AP3B1, ATF2, ARHGAP26, WDR33, NUP210L, RPL21P65, CTC-428G20.1, GDPD1, BARD1, RP11-295P9.2, AC005752.10, EXOG
